microRNA set: BAI3
Species: Homo sapiens
Database: miEAA, NPInter mature

microRNAs (33):
hsa-miR-595 hsa-miR-577 hsa-miR-888-3p hsa-miR-1264 hsa-miR-197-3p hsa-miR-148b-3p hsa-miR-183-3p hsa-miR-488-3p hsa-miR-519b-3p hsa-miR-198 hsa-miR-378a-3p hsa-miR-181a-2-3p hsa-miR-519a-3p hsa-miR-96-3p hsa-miR-223-3p hsa-miR-3180-3p hsa-miR-200a-3p hsa-miR-1825 hsa-miR-141-3p hsa-miR-148a-3p hsa-miR-570-3p hsa-miR-1271-5p hsa-miR-597-5p hsa-miR-21-3p hsa-miR-152-3p
hsa-miR-516b-3p hsa-miR-519c-3p hsa-miR-182-3p hsa-miR-516a-3p hsa-miR-4276 hsa-miR-2115-3p hsa-miR-493-3p hsa-miR-3187-3p
